cellular response to UV-B
Bos taurus, Gene Ontology annotations

Any process that results in a change in state or activity of a cell (in terms of movement, secretion, enzyme production, gene expression, etc.) as a result of a UV-B radiation stimulus. UV-B radiation (UV-B light) spans the wavelengths 280 to 315 nm.

Identifier: GO:0071493
Synonyms: cellular response to medium wave ultraviolet light stimulus; cellular response to medium wave ultraviolet radiation stimulus; cellular response to UV-B light stimulus; cellular response to UV-B radiation stimulus; cellular response to UVB light stimulus; cellular response to UVB radiation stimulus
Parent terms: is a response to UV-B; is a cellular response to UV
Aspect: biological process
Evidence codes: IEA electronic annotation; ISS sequence or structural similarity

Genes annotated directly (5):
- HYAL1 (hyaluronidase 1): involved in, IEA; ISS
- MME (membrane metalloendopeptidase): involved in, ISS; IEA
- HYAL2 (hyaluronidase 2): involved in, ISS
- CRIP1 (cysteine rich protein 1): involved in, ISS; IEA
- DSG1 (desmoglein 1): involved in, IEA; ISS

Genes annotated directly: involved in, IEA (6):
- CDKN1A (cyclin dependent kinase inhibitor 1A)
- HYAL3 (hyaluronidase 3)
- MAP3K20 (mitogen-activated protein kinase kinase kinase 20)
- MAPK11 (mitogen-activated protein kinase 11)
- NLRP1 (NLR family pyrin domain containing 1)
- STK11 (serine/threonine kinase 11)
